# SIN3A_K562_hg19_2 (part 1 of 3)

Organism: Homo sapiens
Source: Harmonizome dataset ENCODE Transcription Factor Binding Site Profiles
Set type: transcription factor binding site profile
Association: gene-transcription factor binding site profile associations by binding of transcription factor near transcription start site of gene in cell line
Measurement: transcription factor DNA-binding by ChIP-seq

Genes (9099):
AAAS, AACS, AAGAB, AAK1, AAMDC, AAMP, AANAT, AAR2, AARS1, AARS2, AARSD1, AASDH, AASDHPPT, AATF, ABCA15P, ABCA17P, ABCA3, ABCA5, ABCA7, ABCB10, ABCB6, ABCB8, ABCB9, ABCC1, ABCC10,
ABCC4, ABCC5, ABCD1, ABCD3, ABCD4, ABCE1, ABCF2, ABCF3, ABHD11, ABHD12, ABHD14A, ABHD14A-ACY1, ABHD14B, ABHD15, ABHD17B, ABHD18, ABHD2, ABHD3, ABHD4, ABHD5, ABI1, ABI2, ABITRAM, ABL1, ABL2,
ABRAXAS1, ABRAXAS2, ABT1, ABTB1, ACAA1, ACACA, ACAD10, ACAD8, ACAD9, ACADM, ACADS, ACADSB, ACADVL, ACAP2, ACAP3, ACAT1, ACAT2, ACBD3, ACBD5, ACBD6, ACCS, ACD, ACER2, ACHE, ACIN1,
ACLY, ACO1, ACO2, ACOT7, ACOT8, ACOT9, ACOX1, ACOX3, ACP1, ACP2, ACSF3, ACSL1, ACSL3, ACSL4, ACSM3, ACSS2, ACTB, ACTG1, ACTL6A, ACTL6B, ACTMAP, ACTN1, ACTN2, ACTN3, ACTN4,
ACTR10, ACTR1A, ACTR1B, ACTR2, ACTR3, ACTR3B, ACTR3C, ACTR5, ACTR6, ACVR1, ACVR2B, ACY1, ACYP1, ADA, ADAM10, ADAM15, ADAM17, ADAM9, ADAMTS14, ADAMTS3, ADAMTSL4, ADAMTSL5, ADAR, ADARB1, ADAT1,
ADAT2, ADAT3, ADCK1, ADCK2, ADCK5, ADCY3, ADD1, ADGB, ADGRB3, ADGRE2, ADGRE5, ADGRF3, ADH5, ADIPOR1, ADIPOR2, ADISSP, ADK, ADNP, ADO, ADPGK, ADPRM, ADPRS, ADRM1, ADSL, ADSS2,
AEN, AFDN, AFDN-DT, AFF4, AFG2A, AFG2B, AFG3L1P, AFG3L2, AFMID, AFTPH, AGAP3, AGBL3, AGFG2, AGGF1, AGK, AGL, AGO1, AGO2, AGO3, AGPAT1, AGPAT2, AGPAT5, AGPS, AGRN, AGTRAP,
AHCTF1, AHCYL1, AHCYL2, AHDC1, AHI1, AHI1-DT, AHNAK, AHSA1, AHSA2P, AIDA, AIF1L, AIG1, AIMP1, AIMP2, AIRIM, AJUBA, AK2, AK3, AK4, AK7, AK8, AKAP1, AKAP10, AKAP11, AKAP17A,
AKAP8, AKAP8L, AKAP9, AKIRIN1, AKIRIN2, AKR1A1, AKR7A2, AKT1S1, AKT2, AKTIP, ALAD, ALAS1, ALDH16A1, ALDH18A1, ALDH1A2, ALDH1B1, ALDH5A1, ALDH6A1, ALDH9A1, ALDOA, ALDOC, ALG1, ALG10, ALG12, ALG13,
ALG14, ALG2, ALG3, ALG5, ALG6, ALG8, ALG9, ALKBH1, ALKBH2, ALKBH4, ALKBH5, ALKBH6, ALKBH8, ALMS1, ALS2, ALYREF, AMACR, AMD1, AMDHD2, AMER3, AMFR, AMIGO1, AMMECR1L, AMOTL1, AMPD2,
AMZ2, AMZ2P1, ANAPC1, ANAPC10, ANAPC11, ANAPC13, ANAPC16, ANAPC2, ANAPC4, ANAPC5, ANAPC7, ANGEL1, ANGEL2, ANGPTL5, ANK1, ANKEF1, ANKFY1, ANKHD1, ANKHD1-EIF4EBP3, ANKIB1, ANKLE2, ANKMY2, ANKRA2, ANKRD10, ANKRD11,
ANKRD12, ANKRD13A, ANKRD13B, ANKRD13C, ANKRD13C-DT, ANKRD13D, ANKRD16, ANKRD17, ANKRD18DP, ANKRD27, ANKRD28, ANKRD30BL, ANKRD33B, ANKRD34A, ANKRD34C, ANKRD35, ANKRD36, ANKRD37, ANKRD39, ANKRD40, ANKRD42, ANKRD46, ANKRD49, ANKRD52, ANKRD54,
ANKS1A, ANKS3, ANKS6, ANKZF1, ANLN, ANO10, ANO6, ANO8, ANO9, ANP32A, ANP32B, ANP32E, ANTKMT, ANTXR2, ANXA11, ANXA2, ANXA2R, ANXA4, ANXA5, ANXA7, AOPEP, AP1AR, AP1B1, AP1G1, AP1G2,
AP1M1, AP2A1, AP2A2, AP2B1, AP2M1, AP2S1, AP3B1, AP3B2, AP3D1, AP3M1, AP3M2, AP3S1, AP3S2, AP4B1, AP4E1, AP4M1, AP4S1, AP5M1, AP5S1, AP5Z1, APAF1, APBA3, APBB3, APC, APEH,
APEX1, APEX2, APH1A, APH1B, API5, APIP, APLF, APLP1, APLP2, APMAP, APOBEC3C, APOL1, APOL2, APOM, APOO, APPBP2, APPL1, APPL2, APRT, APTX, AQP10, AQP11, AQP3, AQR, ARAP1,
ARC, ARCN1, AREL1, ARF1, ARF3, ARF4, ARF5, ARF6, ARFGAP1, ARFGAP2, ARFGAP3, ARFGEF1, ARFGEF2, ARFIP1, ARFIP2, ARFRP1, ARGLU1, ARHGAP1, ARHGAP11A, ARHGAP11B, ARHGAP12, ARHGAP17, ARHGAP21, ARHGAP33, ARHGAP4,
ARHGAP42, ARHGAP45, ARHGDIA, ARHGEF11, ARHGEF12, ARHGEF16, ARHGEF18, ARHGEF2, ARHGEF25, ARHGEF39, ARID1A, ARID1B, ARID2, ARID3A, ARID3B, ARID4A, ARID4B, ARID5A, ARIH1, ARIH2, ARIH2OS, ARK2N, ARL1, ARL13B, ARL14EP,
ARL15, ARL16, ARL2, ARL2-SNX15, ARL2BP, ARL3, ARL4A, ARL5A, ARL5B, ARL6, ARL6IP1, ARL6IP4, ARL6IP5, ARL6IP6, ARL8A, ARL8B, ARMC1, ARMC10, ARMC2, ARMC5, ARMC6, ARMC7, ARMCX5, ARMCX5-GPRASP2, ARMH1,
ARMH3, ARPC1A, ARPC1B, ARPC2, ARPC3, ARPC4, ARPC4-TTLL3, ARPC5, ARPC5L, ARPP19, ARRB1, ARRDC1, ARRDC1-AS1, ARRDC2, ARRDC3, ARRDC4, ARSA, ARSK, ART5, ARV1, ARVCF, ASAH1, ASAH2B, ASAP2, ASAP3,
ASB1, ASB13, ASB16-AS1, ASB3, ASB6, ASB7, ASB8, ASCC1, ASCC3, ASF1A, ASF1B, ASH1L, ASH2L, ASIC4, ASL, ASNS, ASPH, ASPHD1, ASPM, ASPNAT, ASPSCR1, ASS1, ASTE1, ASXL1, ASXL2,
ATAD1, ATAD2, ATAD2B, ATAD3A, ATAD3B, ATAD5, ATF1, ATF2, ATF4, ATF6, ATF6B, ATF7, ATF7IP2, ATG10, ATG101, ATG12, ATG13, ATG14, ATG16L1, ATG16L2, ATG2A, ATG2B, ATG3, ATG4A, ATG4B,
ATG4C, ATG5, ATG7, ATG9A, ATIC, ATL1, ATL2, ATL3, ATM, ATMIN, ATOSA, ATOSB, ATOX1, ATP11A, ATP11B, ATP13A1, ATP13A2, ATP1A1, ATP1B3, ATP23, ATP2A2, ATP2A3, ATP5F1A, ATP5F1B, ATP5F1C,
ATP5F1D, ATP5F1E, ATP5IF1, ATP5MC1, ATP5MC3, ATP5ME, ATP5MF, ATP5MF-PTCD1, ATP5MG, ATP5MJ, ATP5MK, ATP5PB, ATP5PD, ATP5PF, ATP5PO, ATP6AP1, ATP6V0A1, ATP6V0A2, ATP6V0B, ATP6V0C, ATP6V0D1, ATP6V0E1, ATP6V0E2, ATP6V1A, ATP6V1B2,
ATP6V1C1, ATP6V1D, ATP6V1E1, ATP6V1F, ATP6V1G1, ATP6V1G2, ATP6V1H, ATPAF1, ATPAF2, ATPSCKMT, ATR, ATRAID, ATRIP, ATRN, ATXN1, ATXN10, ATXN1L, ATXN2, ATXN2L, ATXN3, ATXN7, ATXN7L1, ATXN7L2, ATXN7L3, ATXN7L3B,
AUH, AUNIP, AUP1, AURKA, AURKAIP1, AURKB, AVL9, AVPI1, AVPR2, AXDND1, AXIN1, AZI2, AZIN1, B2M, B3GALNT2, B3GALT4, B3GALT6, B3GAT3, B3GNT1, B3GNT2, B3GNT4, B3GNT9, B4GALT2, B4GALT3, B4GALT4,
B4GALT5, B4GALT7, B9D1, BABAM2, BACC1, BACH2, BAD, BAG1, BAG2, BAG4, BAG5, BAGE, BAGE2, BAGE3, BAGE4, BAGE5, BAHD1, BAIAP2, BAK1, BAMBI, BANF1, BANP, BAP1, BARHL1, BATF2,
BATF3, BAX, BAZ1A, BAZ1B, BAZ2A, BAZ2B, BBIP1, BBLN, BBOF1, BBS1, BBS10, BBS12, BBS2, BBS4, BBS5, BCAP29, BCAP31, BCAS2, BCAS3, BCAS4, BCAT1, BCAT2, BCCIP, BCDIN3D, BCKDHA,
BCKDHB, BCKDK, BCL10, BCL2L1, BCL2L11, BCL2L12, BCL2L13, BCL2L2, BCL2L2-PABPN1, BCL6, BCL6B, BCL7A, BCL7B, BCL7C, BCLAF1, BCR, BCRP2, BCS1L, BDNF-AS, BDP1, BECN1, BEND6, BET1, BET1L, BEX1,
BEX4, BFAR, BHLHE40, BICD1, BICD2, BICDL1, BICRA, BID, BIN3, BIRC2, BIRC5, BIRC6, BIVM, BKGD, BLCAP, BLM, BLMH, BLOC1S1, BLOC1S1-RDH5, BLOC1S2, BLOC1S3, BLOC1S4, BLOC1S5, BLOC1S5-TXNDC5, BLOC1S6,
BLTP2, BLTP3A, BLTP3B, BLVRB, BLZF1, BMF, BMI1, BMP1, BMP2K, BMP8A, BMP8B, BMPR2, BMS1, BMS1P4, BNIP1, BNIP2, BNIP3L, BOD1, BOD1L1, BOLA3, BOLA3-DT, BOP1, BORA, BORCS5, BORCS7,
BORCS7-ASMT, BORCS8, BORCS8-MEF2B, BPGM, BPHL, BPNT2, BPTF, BRAF, BRAP, BRAT1, BRCA1, BRCA2, BRCC3, BRD10, BRD3, BRD3OS, BRD4, BRD7, BRD8, BRD9, BRF2, BRICD5, BRIX1, BRK1, BRME1,
BRMS1, BROX, BRPF1, BRPF3, BRWD1, BRWD1-AS1, BSDC1, BSG, BSN, BSN-DT, BST2, BTAF1, BTBD1, BTBD10, BTBD19, BTBD2, BTBD9, BTD, BTF3, BTF3L4, BTG1, BTG2, BTG3, BTN3A1, BTRC,
BUB1, BUB1B, BUB3, BUD13, BUD23, BUD31, BYSL, BZW1, BZW2, C10orf88, C10orf95, C11orf24, C11ORF48, C11orf65, C11orf68, C11orf71, C12orf43, C12orf57, C12orf60, C14orf119, C14orf39, C14orf93, C15orf40, C15orf61, C16orf46,
C16orf86, C16orf95, C17orf100, C17orf58, C17orf75, C18ORF21, C18orf32, C18orf54, C19orf12, C19orf25, C19orf33, C19orf44, C19orf47, C19orf48P, C19orf53, C19orf73, C1D, C1GALT1, C1orf122, C1orf159, C1orf174, C1orf198, C1orf216, C1orf35, C1orf50,
C1orf52, C1orf53, C1QBP, C1RL, C1RL-AS1, C20orf144, C20orf96, C21orf58, C22orf23, C22orf39, C22orf46P, C2CD2, C2CD2L, C2CD3, C2CD5, C2orf15, C2orf42, C2orf68, C2orf69, C2orf76, C3orf18, C3orf38, C3orf52, C4orf33, C4orf46,
C5orf15, C5orf22, C5orf24, C6orf120, C6orf52, C6orf62, C6orf89, C7orf25, C8G, C8orf33, C8orf44, C8orf44-SGK3, C8orf58, C8orf76, C8orf82, C9orf163, C9orf40, C9orf43, C9orf78, C9orf85, CA5BP1, CA8, CAAP1, CAB39, CABIN1,
CABLES2, CABP1, CACNA1B, CACNA1G, CACNB1, CACNB3, CACNG3, CACTIN, CACTIN-AS1, CACUL1, CACYBP, CAD, CAGE1, CAHM, CALB1, CALCOCO1, CALCOCO2, CALM1, CALM2, CALM3, CALR, CALR3, CALU, CAMK2G, CAMK2N2,
CAMKK1, CAMKK2, CAMLG, CAMSAP1, CAMTA1, CAMTA2, CAND1, CAND2, CANT1, CANX, CAP1, CAPN1, CAPN10, CAPN15, CAPN7, CAPNS1, CAPRIN1, CAPRIN2, CAPZA1, CAPZB, CARD19, CARD9, CARF, CARHSP1, CARNMT1,
CARS1, CARS2, CASC2, CASD1, CASKIN1, CASKIN2, CASP2, CASP3, CASP6, CASP8, CASP8AP2, CASP9, CASTOR1, CASTOR2, CASTOR3P, CAT, CATSPER2P1, CATSPERD, CATSPERG, CATSPERZ, CAV2, CAVIN1, CAVIN2, CBARP, CBFA2T2,
CBFA2T3, CBFB, CBL, CBLB, CBLL1, CBLN3, CBS, CBX1, CBX2, CBX3, CBX3P2, CBX4, CBX5, CBX7, CBX8, CBY1, CC2D1A, CC2D1B, CC2D2B, CCAR2, CCDC102B, CCDC107, CCDC117, CCDC12, CCDC121,
CCDC124, CCDC126, CCDC127, CCDC134, CCDC136, CCDC137, CCDC138, CCDC142, CCDC146, CCDC148, CCDC15, CCDC157, CCDC163, CCDC169, CCDC169-SOHLH2, CCDC174, CCDC18, CCDC180, CCDC186, CCDC191, CCDC24, CCDC25, CCDC28A, CCDC28B, CCDC32,
CCDC34, CCDC40, CCDC43, CCDC47, CCDC50, CCDC51, CCDC57, CCDC59, CCDC6, CCDC60, CCDC66, CCDC7, CCDC71, CCDC71L, CCDC77, CCDC78, CCDC8, CCDC82, CCDC83, CCDC85B, CCDC86, CCDC87, CCDC88A, CCDC88C, CCDC9,
CCDC90B, CCDC92, CCDC93, CCDC97, CCM2, CCNA2, CCNB1, CCNB1IP1, CCNB2, CCNC, CCND2, CCND3, CCNDBP1, CCNE1, CCNE2, CCNF, CCNG1, CCNG2, CCNH, CCNI, CCNJ, CCNK, CCNL1, CCNL2, CCNO,
CCNQ, CCNT1, CCNT2, CCNYL1, CCP110, CCPG1, CCS, CCSAP, CCSER2, CCT2, CCT3, CCT4, CCT5, CCT6A, CCT6A2P, CCT6A3P, CCT6B, CCT7, CCT8, CD151, CD164, CD274, CD2AP, CD2BP2, CD320,
CD46, CD47, CD55, CD58, CD59, CD63, CD68, CD69, CD81, CD83, CDADC1, CDAN1, CDC123, CDC14A, CDC16, CDC20, CDC20B, CDC23, CDC25A, CDC25B, CDC25C, CDC26, CDC27, CDC34, CDC37,
CDC37L1, CDC42, CDC42BPA, CDC42BPB, CDC42BPG, CDC42EP2, CDC42EP4, CDC42SE1, CDC42SE2, CDC45, CDC50A, CDC5L, CDC6, CDC7, CDC73, CDCA2, CDCA3, CDCA4, CDCA5, CDCA7, CDCA8, CDH24, CDHR2, CDIPT, CDK1,
CDK10, CDK11A, CDK11B, CDK12, CDK13, CDK16, CDK17, CDK19, CDK2, CDK20, CDK2AP1, CDK2AP2, CDK4, CDK5, CDK5R1, CDK5RAP1, CDK5RAP2, CDK5RAP3, CDK6, CDK7, CDK9, CDKAL1, CDKL1, CDKL3, CDKN1B,
CDKN1C, CDKN2AIP, CDKN2C, CDKN2D, CDNF, CDPF1, CDR2, CDS2, CDT1, CDV3, CEBPA, CEBPB, CEBPZ, CELF1, CELF6, CELSR3, CEMP1, CENPA, CENPB, CENPBD1P, CENPC, CENPE, CENPF, CENPH, CENPK,
CENPL, CENPN, CENPO, CENPP, CENPQ, CENPS, CENPS-CORT, CENPT, CENPU, CENPV, CENPW, CEP104, CEP120, CEP126, CEP135, CEP152, CEP162, CEP164, CEP170, CEP170B, CEP19, CEP192, CEP20, CEP250, CEP290,
CEP295, CEP350, CEP41, CEP43, CEP44, CEP55, CEP57, CEP57L1, CEP63, CEP68, CEP70, CEP72, CEP76, CEP78, CEP83, CEP85, CEP85L, CEP89, CEP95, CEPT1, CERCAM, CERS2, CERS5, CERT1, CES2,
CETN2, CETN3, CETN4P, CFAP119, CFAP184, CFAP20, CFAP206, CFAP210, CFAP221, CFAP263, CFAP298, CFAP299, CFAP410, CFAP418, CFAP52, CFAP57, CFAP58, CFAP61, CFAP65, CFAP68, CFAP69, CFAP97, CFAP97D1, CFDP1, CFL1,
CFL1P1, CFL2, CFLAR-AS1, CGGBP1, CHAC1, CHAF1A, CHAF1B, CHAMP1, CHCHD1, CHCHD10, CHCHD2, CHCHD3, CHCHD4, CHCHD5, CHCHD6, CHCHD7, CHD1L, CHD3, CHD4, CHD6, CHD9, CHEK1, CHEK2, CHERP, CHFR,
CHGA, CHGB, CHIC2, CHKA, CHKB, CHKB-CPT1B, CHLSN, CHMP1A, CHMP1B, CHMP2A, CHMP4A, CHMP4B, CHMP4C, CHMP5, CHMP6, CHORDC1, CHP1, CHPF, CHPF2, CHPT1, CHRAC1, CHRM1, CHRNA5, CHRNB2, CHST11,
CHST14, CHST2, CHSY1, CHTF18, CHTF8, CHTOP, CHUK, CIAO1, CIAO2A, CIAO2B, CIAO3, CIAPIN1, CIB1, CIB2, CIDECP1, CIMIP5, CINP, CIP2A, CIPC, CIRBP, CIRBP-AS1, CIRSR, CISD1, CISD2, CISD3,
CISH, CIT, CITED2, CKAP2, CKAP2L, CKAP5, CKB, CKS1B, CKS2, CLASP1, CLASP2, CLASRP, CLBA1, CLCC1, CLCN2, CLCN6, CLCN7, CLDN12, CLDND1, CLDND2, CLEC11A, CLEC16A, CLHC1, CLIC2, CLIC3,
CLIC4, CLINT1, CLIP1, CLK1, CLK2, CLK4, CLN3, CLN5, CLN6, CLN8, CLNS1A, CLOCK, CLP1, CLPB, CLPTM1, CLPTM1L, CLPX, CLSPN, CLTA, CLTB, CLTC, CLTCL1, CLUH, CLVS1, CMBL,
CMC1, CMC2, CMC4, CMIP, CMPK1, CMSS1, CMTM3, CMTM4, CMTM6, CMTR1, CMTR2, CNBP, CNDP2, CNEP1R1, CNIH1, CNKSR3, CNN2, CNNM2, CNNM3, CNNM4, CNOT1, CNOT10, CNOT11, CNOT12, CNOT3,
CNOT4, CNOT6, CNOT6L, CNOT7, CNOT8, CNOT9, CNP, CNPPD1, CNPY2, CNPY3, CNPY4, CNST, CNTD1, CNTNAP2, CNTROB, COA1, COA3, COA4, COA5, COA6, COA7, COA8, COASY, COCH, COG1,
COG2, COG3, COG4, COG5, COG7, COG8, COIL, COL5A3, COL6A4P1, COLGALT1, COMMD1, COMMD10, COMMD3, COMMD3-BMI1, COMMD4, COMMD5, COMMD6, COMMD7, COMMD9, COMT, COMTD1, COP1, COPA, COPB1, COPB2,
COPE, COPG2, COPRS, COPS2, COPS3, COPS4, COPS5, COPS6, COPS7A, COPS7B, COPS8, COPS9, COPZ1, COQ10A, COQ10B, COQ2, COQ4, COQ5, COQ6, COQ7, COQ8A, COQ8B, COQ9, CORO1B, CORO1C,
CORO2A, CORO7, CORO7-PAM16, COTL1, COX10, COX11, COX14, COX15, COX16, COX18, COX19, COX20, COX4I1, COX5A, COX5B, COX6A1, COX6B1, COX6C, COX7A2L, COX7B, COX8A, COXFA4, COXFA4L2, CPAP, CPEB1,
CPEB2, CPEB3, CPEB4, CPED1, CPLANE2, CPLX1, CPLX2, CPLX3, CPNE1, CPNE3, CPNE4, CPNE7, CPNE9, CPOX, CPPED1, CPSF1, CPSF2, CPSF3, CPSF4, CPSF6, CPSF7, CPT2, CPTP, CR1L, CRACR2A,
CRACR2B, CRAMP1, CRAT, CRBN, CRCP, CREB3, CREB3L1, CREB3L2, CREB3L4, CREBBP, CREBRF, CREBZF, CREG1, CRELD1, CRELD2, CREM, CRIP2, CRIPT, CRK, CRKL, CRLF3, CRLS1, CRNDE, CRPPA, CRTAP,
CRTC2, CRTC3, CRY1, CRY2, CRYBA2, CRYBB2P1, CRYM, CRYZ, CS, CSAD, CSAG1, CSDE1, CSE1L, CSGALNACT2, CSK, CSKMT, CSNK1A1, CSNK1D, CSNK1G1, CSNK1G2, CSNK1G3, CSNK2A2, CSPG5, CSPP1, CSRNP1,
CSRNP2, CSRP1, CSTB, CSTF1, CSTF2, CSTF3, CSTPP1, CT55, CTBP1, CTBP1-DT, CTBP2, CTBS, CTC1, CTCF, CTCFL, CTDNEP1, CTDP1, CTDSP1, CTDSP2, CTF1, CTH, CTIF, CTNNA1, CTNNAL1, CTNNB1,
CTNNBIP1, CTNNBL1, CTNS, CTPS1, CTR9, CTSA, CTSB, CTSC, CTSD, CTSF, CTSH, CTSZ, CTTN, CTU1, CTU2, CTXN1, CUL1, CUL2, CUL4A, CUL5, CUL7, CUL9, CUTA, CUTC, CWC15,
CWC22, CWC25, CWC27, CWF19L1, CXADR, CXCL3, CXorf38, CXorf58, CXXC1, CXXC5, CYB561, CYB561A3, CYB561D1, CYB561D2, CYB5B, CYB5D1, CYB5D2, CYB5R1, CYB5R3, CYB5R4, CYB5R5, CYBA, CYBC1, CYBRD1, CYC1,
CYCS, CYFIP1, CYLD, CYP20A1, CYP46A1, CYP4V2, CYP51A1, CYREN, CYRIB, CYSTM1, CYTH2, CYTH3, D2HGDH, DAAM1, DAB2, DACT3, DAD1, DAG1, DAGLB, DALRD3, DANCR, DAP, DAP3, DAPK2, DAPK3,
DARS1, DARS2, DAZAP1, DAZAP2, DBF4, DBF4B, DBI, DBIL5P, DBN1, DBNDD1, DBNL, DBP, DBR1, DBT, DCAF1, DCAF10, DCAF11, DCAF12, DCAF13, DCAF15, DCAF16, DCAF17, DCAF4, DCAF5, DCAF6,
DCAF7, DCAKD, DCBLD1, DCBLD2, DCDC1, DCK, DCLRE1A, DCLRE1B, DCLRE1C, DCP1A, DCP1B, DCP2, DCPH1, DCPS, DCTD, DCTN5, DCTN6, DCTPP1, DCUN1D2, DCUN1D3, DCUN1D4, DCUN1D5, DCXR, DDA1, DDAH2,
DDB1, DDHD1, DDHD2, DDI2, DDIAS, DDIT3, DDIT4, DDOST, DDX1, DDX10, DDX11, DDX18, DDX19A, DDX20, DDX21, DDX23, DDX24, DDX27, DDX28, DDX31, DDX39A, DDX39B, DDX3X, DDX41, DDX42,
DDX46, DDX47, DDX49, DDX5, DDX50, DDX51, DDX54, DDX55, DDX56, DDX59, DDX6, DEAF1, DECR2, DEDD2, DEF6, DEF8, DEGS1, DEK, DELE1, DENND10, DENND10P1, DENND1A, DENND1B, DENND4A, DENND4B,
DENND5A, DENND6B, DENR, DEPDC1, DEPDC1B, DEPDC4, DEPDC7, DERL1, DERL2, DERL3, DESI1, DESI2, DEXI, DFFA, DFFB, DGAT1, DGCR2, DGCR6, DGCR6L, DGCR8, DGKE, DGKQ, DGUOK, DHCR24, DHCR7,
DHDDS, DHFR, DHODH, DHPS, DHRS1, DHRS11, DHRS12, DHRS13, DHRS3, DHRS7, DHTKD1, DHX15, DHX29, DHX30, DHX33, DHX34, DHX35, DHX37, DHX38, DHX40, DHX57, DHX8, DHX9, DIABLO, DIAPH1,
DIAPH3, DIDO1, DIMT1, DIP2A, DIP2B, DIPK1A, DIPK2A, DIRAS1, DIS3, DIS3L, DIS3L2, DISP2, DISP3, DKC1, DKFZP434A062, DLAT, DLD, DLEU1, DLEU2, DLG1, DLG2, DLG4, DLG5, DLGAP5, DLK2,
DLL3, DLST, DLX1, DLX2, DMAC1, DMAC2, DMAC2L, DMAP1, DMTF1, DMWD, DMXL1, DNA2, DNAAF1, DNAAF10, DNAAF11, DNAAF19, DNAAF2, DNAAF3, DNAAF4-CCPG1, DNAAF5, DNAAF6, DNAAF8, DNAH1, DNAH14, DNAH3,
DNAH7, DNAH9, DNAI1, DNAI4, DNAI7, DNAJA1, DNAJA2, DNAJA3, DNAJB1, DNAJB11, DNAJB12, DNAJB14, DNAJB2, DNAJB4, DNAJB6, DNAJB9, DNAJC1, DNAJC10, DNAJC11, DNAJC13, DNAJC14, DNAJC16, DNAJC17, DNAJC19, DNAJC2,
DNAJC21, DNAJC24, DNAJC25, DNAJC25-GNG10, DNAJC27, DNAJC27-AS1, DNAJC28, DNAJC3, DNAJC30, DNAJC5, DNAJC7, DNAJC8, DNAJC9, DNAJC9-AS1, DNAL1, DNASE1L1, DNASE2, DNLZ, DNM1L, DNM2, DNMBP, DNMT1, DNMT3A, DNMT3B, DNPEP,
DNPH1, DNTTIP1, DNTTIP2, DOCK11, DOCK4, DOCK6, DOHH, DOK3, DOK4, DOLK, DOLPP1, DONSON, DOP1A, DORIP1, DOT1L, DPAGT1, DPCD, DPF2, DPF3, DPH1, DPH2, DPH3, DPH5, DPH6, DPH7,
DPM1, DPM2, DPP3, DPP7, DPP8, DPP9, DPY19L1, DPY19L2P3, DPY19L3, DPY19L4, DPY30, DPYSL4, DR1, DRAM2, DRAP1, DRC10, DRC2, DRC3, DRC4, DRC5, DRC8, DRC9, DRD2, DRG1, DRG2,
DROSHA, DSCC1, DSCR4, DSCR8, DSE, DSN1, DSTN, DSTYK, DTD1, DTD2, DTL, DTNBP1, DTWD1, DTWD2, DTX3L, DTYMK, DUS1L, DUS2, DUS3L, DUS4L, DUSP1, DUSP10, DUSP11, DUSP12, DUSP14,
DUSP18, DUSP22, DUSP23, DUSP28, DUSP3, DUSP5, DUSP7, DUT, DVL1, DVL2, DVL3, DXO, DYM, DYNC1H1, DYNC1I1, DYNC1I2, DYNC1LI1, DYNC1LI2, DYNC2H1, DYNC2I1, DYNC2I2, DYNC2LI1, DYNLL1, DYNLL2, DYNLRB1,
DYNLRB2, DYNLT1, DYNLT2, DYNLT2B, DYNLT4, DYRK1A, DYRK1B, DYRK2, DYRK3, DZANK1, DZIP3, E2F1, E2F3, E2F4, E2F5, E2F7, E2F8, E4F1, EAF1, EAPP, EARS2, EBAG9, EBNA1BP2, EBP, EBPL,
ECD, ECE1, ECE2, ECHDC1, ECHS1, ECI1, ECI2, ECPAS, ECSIT, EDC3, EDC4, EDEM1, EDEM2, EDEM3, EDF1, EDRF1, EEA1, EED, EEF1A1, EEF1A2, EEF1AKMT1, EEF1AKMT2, EEF1AKMT3, EEF1B2, EEF1D,
EEF1E1, EEF1E1-BLOC1S5, EEF1G, EEF2, EEF2K, EEF2KMT, EEFSEC, EEIG1, EEIG2, EFCAB11, EFCAB12, EFCAB13, EFCAB14, EFCAB7, EFHC1, EFHD2, EFL1, EFR3A, EFTUD2, EGFL7, EGLN2, EGLN3, EGR1, EGR3, EHBP1L1,
EHD1, EHD4, EHMT1, EI24, EID2B, EIF1, EIF1AD, EIF1AX, EIF1B, EIF2A, EIF2AK1, EIF2AK3, EIF2AK4, EIF2B1, EIF2B2, EIF2B3, EIF2B4, EIF2B5, EIF2D, EIF2S1, EIF2S2, EIF2S3, EIF3A, EIF3B, EIF3D,
EIF3E, EIF3F, EIF3G, EIF3H, EIF3I, EIF3J, EIF3K, EIF3L, EIF3M, EIF4A1, EIF4A2, EIF4A3, EIF4B, EIF4E, EIF4E2, EIF4EBP1, EIF4EBP2, EIF4EBP3, EIF4ENIF1, EIF4G1, EIF4G2, EIF4H, EIF5, EIF5A, EIF5B,
EIF6, EIPR1, ELAC1, ELAC2, ELAPOR2, ELAVL1, ELAVL3, ELF4, ELK1, ELK4, ELL, ELL2, ELMO2, ELMOD2, ELMOD3, ELOA, ELOB, ELOC, ELOF1, ELOVL1, ELOVL5, ELOVL6, ELP1, ELP2, ELP3,
ELP4, ELP5, ELP6, EMC1, EMC10, EMC2, EMC3, EMC4, EMC7, EMC8, EMC9, EMD, EME1, EME2, EMG1, EMID1, EML3, EML4, EML6, EMP3, EMSY, EN1, ENDOD1, ENDOG, ENDOV,
ENGASE, ENKD1, ENKUR, ENO1, ENO1-AS1, ENOPH1, ENTPD3-AS1, ENTPD4, ENTPD5, ENTPD6, ENTPD7, ENTPD8, ENTR1, ENTREP3, ENY2, EOGT, EOLA1, EOLA2, EP400, EP400P1, EPB41, EPB41L4A, EPB41L4A-AS1, EPC1, EPC2,
EPCIP-AS1, EPG5, EPHA10, EPHB4, EPHB6, EPM2A, EPM2AIP1, EPN1, EPOP, EPOR, EPRS1, EPS15, EPS15L1, ERAL1, ERBB3, ERBIN, ERC1, ERCC1, ERCC2, ERCC3, ERCC4, ERCC5, ERCC6, ERCC6L2, ERCC6L2-AS1,
ERCC8, EREG, ERF, ERG28, ERGIC1, ERGIC2, ERGIC3, ERH, ERI1, ERI2, ERI3, ERICH1, ERLEC1, ERLIN1, ERLIN2, ERMAP, ERMARD, ERMP1, ERN1, ERO1A, ERO1B, ERP29, ERP44, ERV3-1, ERVK13-1,
ESCO1, ESCO2, ESF1, ESPL1, ESR2, ESRRA, ESS2, ESYT1, ESYT2, ETF1, ETFA, ETFB, ETFDH, ETFRF1, ETNK1, ETS2, ETV1, ETV2, ETV3, ETV4, EVA1B, EWSR1, EXD1, EXD2, EXD3,
EXO1, EXOC1, EXOC2, EXOC3, EXOC3-AS1, EXOC3L4, EXOC4, EXOC5, EXOC7, EXOC8, EXOG, EXOSC1, EXOSC10, EXOSC2, EXOSC3, EXOSC4, EXOSC5, EXOSC6, EXOSC7, EXOSC8, EXOSC9, EXPH5, EXTL2, EYA3, EZH2,
EZR, F11R, FAAP100, FAAP24, FABP5P3, FADD, FADS1, FADS3, FAF1, FAH, FAHD1, FAHD2A, FAM110A, FAM114A2, FAM117A, FAM117B, FAM120A, FAM120AOS, FAM120B, FAM120C, FAM131C, FAM133B, FAM135A, FAM13A, FAM13B,
FAM149B1, FAM161A, FAM161B, FAM162A, FAM167B, FAM168A, FAM168B, FAM174A, FAM174C, FAM177A1, FAM185A, FAM199X, FAM204A, FAM20B, FAM216A, FAM219A, FAM219B, FAM222A, FAM222B, FAM227B, FAM229B, FAM234A, FAM241A, FAM241B, FAM24A,
FAM24B, FAM24B-CUZD1, FAM32A, FAM3A, FAM3C, FAM47E, FAM50A, FAM53B, FAM53C, FAM76A, FAM76B, FAM78A, FAM78B, FAM86C1P, FAM86C2P, FAM86DP, FAM86EP, FAM86FP, FAM86HP, FAM89A, FAM89B, FAM8A1, FAM91A1, FAN1, FANCA,
FANCB, FANCC, FANCD2, FANCE, FANCF, FANCG, FANCI, FANCM, FANK1, FAR1, FARP2, FARS2, FARSA, FARSB, FASN, FASTK, FASTKD2, FASTKD3, FASTKD4, FASTKD5, FAT1, FAU, FBF1, FBH1, FBL,
FBRSL1, FBXL12, FBXL13, FBXL14, FBXL15, FBXL17, FBXL18, FBXL19-AS1, FBXL2, FBXL20, FBXL3, FBXL4, FBXL5, FBXL6, FBXL8, FBXL9P, FBXO11, FBXO15, FBXO17, FBXO21, FBXO22, FBXO24, FBXO25, FBXO28, FBXO3,
FBXO30, FBXO31, FBXO32, FBXO33, FBXO36, FBXO38, FBXO4, FBXO42, FBXO45, FBXO48, FBXO5, FBXO7, FBXO8, FBXW11, FBXW2, FBXW4, FBXW5, FBXW7, FBXW8, FBXW9, FCF1, FCGR2A, FCHO2, FCHSD2, FCSK,
FDFT1, FDPS, FDX1, FDX2, FDXACB1, FEM1A, FEM1B, FEM1C, FEN1, FER, FERMT3, FERRY3, FEZ2, FGD6, FGF18, FGF2, FGF22, FGF5, FGFBP3, FGFR1OP2, FGFR3, FGFR4, FGFRL1, FH, FHIP1B,
FHIP2B, FHL3, FHOD1, FIBCD1, FIBP, FIGNL1, FIP1L1, FIRRM, FIS1, FITM2, FKBP14, FKBP15, FKBP1A, FKBP1A-SDCBP2, FKBP2, FKBP3, FKBP4, FKBP5, FKBP7, FKBP9, FKBPL, FKRP, FLAD1, FLCN, FLII,
FLJ13224, FLJ33534, FLJ37035, FLJ42351, FLNC, FLOT2, FLT3LG, FLVCR1, FLVCR1-DT, FLYWCH1, FMC1, FMNL1, FMNL3, FMR1, FN3K, FN3KRP, FNBP1, FNBP4, FNDC11, FNDC3B, FNIP1, FNIP2, FNTA, FNTB, FOS,
FOSB, FOSL1, FOXA3, FOXD2, FOXH1, FOXJ1, FOXJ2, FOXJ3, FOXK1, FOXK2, FOXM1, FOXN2, FOXO3, FOXP4, FOXRED1, FOXRED2, FPGS, FRAT2, FRG1, FRG1BP, FRMD8, FRRS1, FRS2, FRS3, FRYL,
FSAF1, FSCN1, FSD1L, FSIP1, FSTL4, FTH1, FTL, FTO, FTSJ1, FTSJ3, FUBP1, FUBP3, FUCA1, FUCA2, FUNDC2, FUOM, FUS, FUT2BP, FUT4, FXN, FXR2, FXYD4, FXYD5, FXYD7, FYCO1,
FYN, FYRD1, FYTTD1, FZD1, FZD4, FZD7, FZD9, FZR1, G2E3, G3BP1, G3BP2, G6PC3, G6PD, GAA, GAB1, GAB2, GABARAP, GABARAPL1, GABARAPL2, GABPA, GABPB1, GABPB1-IT1, GABPB2, GABRE, GADD45A,
GADD45B, GADD45GIP1, GAK, GAL, GALC, GALE, GALK1, GALK2, GALNS, GALNT10, GALNT11, GALNT12, GALNT2, GALNT4, GALNT5, GALNT6, GALNT7, GAMT, GAN, GANAB, GANC, GAPDH, GAPVD1, GAR1, GARIN5A,
GARRE1, GARS1, GART, GAS5, GATA1, GATAD1, GATAD2A, GATB, GATC, GATD1, GATD3, GBA1, GBA2, GBF1, GBGT1, GBX1, GCAT, GCC1, GCC2, GCDH, GCFC2, GCH1, GCHFR, GCLC, GCLM,
GCN1, GCSH, GDAP1, GDAP2, GDE1, GDF11, GDF9, GDI1, GDI2, GDPD1, GDPD5, GDPGP1, GEMIN4, GEMIN5, GEMIN6, GEMIN7, GEMIN8, GEMIN8P4, GEN1, GET1, GET3, GET4, GFER, GFI1B, GFM1,
GFM2, GFOD1, GFOD2, GFOD3P, GFPT1, GFUS, GGA1, GGA2, GGA3, GGACT, GGCT, GGCX, GGH, GGNBP2, GGPS1, GGT7, GHITM, GID4, GID8, GIGYF2, GIN1, GINM1, GINS1, GINS2, GINS4,
GIPR, GIT1, GIT2, GJA10, GJD3, GK, GK5, GLA, GLB1, GLB1L, GLB1L2, GLCE, GLE1, GLG1, GLI4, GLMN, GLMP, GLOD4, GLRA1, GLRA3, GLRX2, GLRX3, GLRX5, GLS, GLT8D1,
GLTP, GLTPD2, GLUD1, GLUL, GLYCTK, GLYR1, GMCL1, GMDS, GMEB1, GMEB2, GMFG, GMIP, GMNN, GMPPA, GMPPB, GMPR, GMPS, GNA11, GNA13, GNAI3, GNAO1-AS1, GNAQ, GNB1, GNB1L, GNB2,
GNB4, GNG3, GNG4, GNG5, GNL2, GNL3, GNL3L, GNPAT, GNPDA1, GNPDA2, GNPNAT1, GNPTG, GNRHR2, GNS, GOLGA1, GOLGA2, GOLGA3, GOLGA4, GOLGA5, GOLGA7, GOLGA7B, GOLGA8A, GOLGA8B, GOLGB1, GOLIM4,
GOLM2, GOLPH3, GOLT1B, GON4L, GON7, GOPC, GORASP1, GORASP2, GOSR1, GOSR2, GOT1, GOT2, GP1BB, GP6, GPAA1, GPALPP1, GPAM, GPAT4, GPATCH1, GPATCH11, GPATCH2L, GPATCH3, GPATCH4, GPBP1, GPBP1L1,
GPCPD1, GPD1, GPD1L, GPHRA, GPHRB, GPI, GPN1, GPN2, GPN3, GPR107, GPR108, GPR137, GPR137C, GPR153, GPR180, GPR3, GPR78, GPRASP3, GPRIN1, GPS1, GPS2, GPSM1, GPSM2, GPX4, GRAMD1A,
GRAMD2A, GRB10, GRB2, GRHPR, GRIN1, GRINA, GRK2, GRK3, GRK4, GRK6, GRM2, GRN, GRPEL1, GRPEL2, GRSF1, GRWD1, GSDMD, GSE1, GSK3A, GSK3B, GSPT1, GSR, GSS, GSTCD, GSTK1,
GSTM4, GSTO1, GSTP1, GSTZ1, GTF2A1, GTF2A2, GTF2B, GTF2E1, GTF2E2, GTF2F1, GTF2F2, GTF2H1, GTF2H2C, GTF2H2C_2, GTF2H3, GTF2H5, GTF2I, GTF3A, GTF3C1, GTF3C2, GTF3C3, GTF3C4, GTF3C5, GTF3C6, GTPBP1,
GTPBP10, GTPBP2, GTPBP3, GTPBP4, GTSE1, GTSE1-DT, GTSF1, GUCD1, GUF1, GUK1, GUSB, GUSBP11, GUSBP4, GYG1, GYPC, GYS1, H1-10, H1-10-AS1, H1-2, H1-3, H1-4, H1-5, H2AC11, H2AC12, H2AC13,
H2AC14, H2AC15, H2AC16, H2AC17, H2AC19, H2AC20, H2AC21, H2AC25, H2AC4, H2AC6, H2AC7, H2AC8, H2AX, H2AZ1, H2BC11, H2BC12, H2BC13, H2BC14, H2BC15, H2BC17, H2BC20P, H2BC21, H2BC26, H2BC4, H2BC5,
H2BC7, H2BC8, H2BC9, H3-3A, H3-3B, H3C1, H3C10, H3C12, H3C2, H3C4, H3C7, H3P6, H4C1, H4C11, H4C12, H4C2, H4C3, H4C4, H4C5, H4C8, H4C9, H6PD, HABP4, HACD3, HACE1,
HACL1, HACL2, HADH, HADHA, HADHB, HAGH, HAGHL, HAPSTR1, HARBI1, HARS1, HARS2, HASPIN, HAT1, HAUS1, HAUS2, HAUS3, HAUS4, HAUS5, HAUS6, HAUS7, HAUS8, HAX1, HBA1, HBBP1, HBP1,
HBQ1, HCFC1, HCFC1R1, HCFC2, HCG11, HCG18, HCN2, HCN3, HCRT, HCST, HDAC1, HDAC10, HDAC3, HDAC6, HDAC7, HDDC2, HDDC3, HDGF, HDGFL2, HDHD2, HDHD3, HDHD5-AS1, HDIP1, HDLBP, HEATR1,
HEATR3, HEATR5A, HEATR5B, HEATR6, HEBP2, HECA, HECTD1, HECTD3, HECTD4, HELB, HELLS, HELQ, HELZ, HEMK1, HEMK2, HERC1, HERC3, HERC4, HERPUD1, HERPUD2, HES1, HES3, HES4, HES6, HEXA
